# PMC2781055__F3

Organism: Homo sapiens
Source: Harmonizome dataset PFOCR Pathway Figure Associations 2024
Set type: pathway
Association: protein-pathway associations extracted from figures in published literature
Measurement: association by literature curation

Ingenuity pathway analysis (IPA) of microarray data generated several genetic networks (Pathway Figure Optical Character Recognition, )

Genes (33):
- APP (amyloid beta precursor protein)
- CCL20 (C-C motif chemokine ligand 20)
- CCR2 (C-C motif chemokine receptor 2)
- CRK (CRK proto-oncogene, adaptor protein)
- CXCR4 (C-X-C motif chemokine receptor 4)
- DEFB103A (defensin beta 103A)
- EDNRB (endothelin receptor type B)
- ERBB3 (erb-b2 receptor tyrosine kinase 3)
- FCGR2A (Fc gamma receptor IIa)
- FST (follistatin)
- GFRA1 (GDNF family receptor alpha 1)
- GH1 (growth hormone 1)
- GHR (growth hormone receptor)
- GNAQ (G protein subunit alpha q)
- HOMER1 (homer scaffold protein 1)
- HSF1 (heat shock transcription factor 1)
- KISS1 (KiSS-1 metastasis suppressor)
- LASP1 (LIM and SH3 protein 1)
- MAP2 (microtubule associated protein 2)
- MAP2K1 (mitogen-activated protein kinase kinase 1)
- NPFFR2 (neuropeptide FF receptor 2)
- NPVF (neuropeptide VF precursor)
- NPY1R (neuropeptide Y receptor Y1)
- NR4A1 (nuclear receptor subfamily 4 group A member 1)
- PAX8 (paired box 8)
- PMCH (pro-melanin concentrating hormone)
- PRL (prolactin)
- PYY (peptide YY)
- RAB27A (RAB27A, member RAS oncogene family)
- SH2B1 (SH2B adaptor protein 1)
- STAT3 (signal transducer and activator of transcription 3)
- TRH (thyrotropin releasing hormone)
- UNK (unk zinc finger)

Study: PMC2781055
Link: https://pfocr.wikipathways.org/figures/PMC2781055__F3.html
